Tomatidine
Homo sapiens, DSigDB

Evidence: PubChem bioassay activity

Targets (1):
- ABCB1 (ATP binding cassette subfamily B member 1)
